Organism: Danio rerio
Source: Gene Ontology annotations
Aspect: molecular function
Evidence codes: IEA electronic annotation

Genes annotated directly (1):
- grk3: enables, IEA

GO term: beta-adrenergic receptor kinase activity
Catalysis of the reaction: [beta-adrenergic receptor] + ATP = [beta-adrenergic receptor]-phosphate + ADP + H+.
Identifier: GO:0047696
Parent terms: is a protein kinase activity
